Organism: Mus musculus
Source: miEAA, GO Annotations indirect mature

microRNAs (10):
mmu-miR-466d-3p, mmu-miR-466m-3p, mmu-miR-139-5p, mmu-miR-5135, mmu-miR-466o-3p, mmu-miR-466e-3p, mmu-miR-297b-3p, mmu-miR-466a-3p, mmu-miR-466l-3p, mmu-miR-467g

microRNA set: mitotic spindle checkpoint signaling (GO:0071174)
